# ARL6IP6

Organism: Homo sapiens
Source: miEAA, NPInter mature

microRNAs (21):
- hsa-miR-582-3p
- hsa-miR-155-3p
- hsa-miR-301a-3p
- hsa-miR-363-5p
- hsa-miR-501-3p
- hsa-miR-495-3p
- hsa-miR-4782-5p
- hsa-miR-502-5p
- hsa-miR-758-3p
- hsa-miR-409-5p
- hsa-miR-301b-3p
- hsa-miR-219a-5p
- hsa-miR-493-5p
- hsa-miR-5688
- hsa-miR-340-5p
- hsa-miR-1224-3p
- hsa-miR-454-3p
- hsa-miR-3129-5p
- hsa-miR-485-3p
- hsa-miR-338-3p
- hsa-miR-129-5p
